# Abnormal Physiological Neovascularization MP:0003710

Organism: Mus musculus
Source: Enrichr library MGI Mammalian Phenotype Level 4 2024
Set type: genes associated with a phenotype
Resource: http://www.informatics.jax.org/

Genes (22):
- Rnf213 (ring finger protein 213)
- Nos2 (nitric oxide synthase 2, inducible)
- H2ax (H2A.X variant histone)
- Spp1 (secreted phosphoprotein 1)
- Thbs1 (thrombospondin 1)
- Ptk2b (PTK2 protein tyrosine kinase 2 beta)
- Atp2a2 (ATPase, Ca++ transporting, cardiac muscle, slow twitch 2)
- B4galt1 (UDP-Gal:betaGlcNAc beta 1,4- galactosyltransferase, polypeptide 1)
- Cxcl12 (C-X-C motif chemokine ligand 12)
- Epas1 (endothelial PAS domain protein 1)
- Mfge8 (milk fat globule EGF and factor V/VIII domain containing)
- Creg1 (cellular repressor of E1A-stimulated genes 1)
- Cxcr3 (C-X-C motif chemokine receptor 3)
- Itgb3 (integrin beta 3)
- Myct1 (myc target 1)
- Mmp9 (matrix metallopeptidase 9)
- Clic4 (chloride intracellular channel 4)
- Rras (RAS oncogene related)
- CCL13
- Cd44 (CD44 antigen)
- Flt1 (FMS-like tyrosine kinase 1)
- Cd47 (CD47 antigen (Rh-related antigen, integrin-associated signal transducer))
